Organism: Schizosaccharomyces pombe
Source: Gene Ontology annotations
Aspect: cellular component
Evidence codes: EXP inferred from experiment; IBA biological aspect of ancestor

Genes annotated directly (2):
- bhd1 (folliculin bhd1): part of, EXP PMID:34805795; IBA
- fnp1 (folliculin complex subunit fnp1): part of, EXP PMID:34805795

GO term: FNIP-folliculin RagC/D GAP
A heterodimeric complex that functions as a GTPase-Activating Protein (GAP) Complex for members of the Rag family of GTPases. In the budding yeast, this complex contains Lst4 and Lst7, while the orthologous mammalian complex contains follicular (FLCN) and either follicular interacting protein 1 (FNIP1) or FNIP2.
Identifier: GO:1990877
Synonyms: BFC complex; FLCN-FNIP1 complex; FLCN-FNIP2 complex; FNIP-Folliculin RagC/D GAP complex; Lst4-Lst7 complex
Parent terms: is a GTPase activator complex
